Organism: Homo sapiens
Source: GenCC gene-disease validity submissions

Genes (1):
- ACTN1 (actinin alpha 1): moderate (autosomal dominant, Ambry Genetics); definitive (autosomal dominant, ClinGen) PMID:23434115 PMID:24069336; strong (autosomal dominant, Labcorp Genetics (formerly Invitae)) PMID:23434115 PMID:25361813; strong (autosomal dominant, PanelApp Australia) PMID:23434115

Disease: platelet-type bleeding disorder 15
Identifier: MONDO:0014078
